microRNA set: spermidine transport (GO:0015848)
Species: Homo sapiens
Database: miEAA, GO Annotations indirect mature

microRNAs (41):
- hsa-miR-452-3p
- hsa-miR-6856-3p
- hsa-miR-466
- hsa-miR-9-5p
- hsa-miR-4672
- hsa-miR-4330
- hsa-miR-335-5p
- hsa-miR-6875-3p
- hsa-miR-4753-3p
- hsa-miR-1322
- hsa-miR-4687-5p
- hsa-miR-148b-3p
- hsa-miR-519e-5p
- hsa-miR-3940-5p
- hsa-miR-4507
- hsa-miR-5695
- hsa-miR-4275
- hsa-miR-4494
- hsa-miR-4763-3p
- hsa-miR-31-5p
- hsa-miR-1207-5p
- hsa-miR-4291
- hsa-miR-7150
- hsa-miR-147a
- hsa-miR-124-3p
- hsa-miR-183-5p
- hsa-miR-3941
- hsa-miR-4742-5p
- hsa-miR-6839-3p
- hsa-miR-193b-3p
- hsa-miR-23b-5p
- hsa-miR-23a-5p
- hsa-miR-6768-5p
- hsa-miR-519d-5p
- hsa-miR-4639-3p
- hsa-miR-499b-5p
- hsa-miR-1272
- hsa-miR-545-3p
- hsa-miR-515-5p
- hsa-miR-130b-5p
- hsa-miR-4736
